Roseobacter litoralis Och 149: curated Gene Ontology annotations
Source: UniProt-GOA
Evidence codes: IDA direct assay

peptide metabolic process (biological process, GO:0006518)
- RLO149_c021500 (Hydrophobic dipeptide epimerase): involved in, IDA PMID:22392983

magnesium ion binding (molecular function, GO:0000287)
- RLO149_c021500: enables, IDA PMID:22392983

racemase and epimerase activity (molecular function, GO:0016854)
- RLO149_c021500: enables, IDA PMID:22392983
